Disease: Metaphyseal chondrodysplasia
Species: Homo sapiens
Database: DisGeNET, all sources
UMLS: C0265290
Class: Congenital Abnormality

Score 0.1 to 0.3 (13):
RMRP COL10A1 PTH1R FBN1 FGFR3 GPX4 MMP13 SRP54 AIFM1 HDAC6 CWC27 SBDS DNAJC21

Score below 0.1, mostly text-mined (7):
- PTH (parathyroid hormone)
- PTHLH (parathyroid hormone like hormone)
- CCND1 (cyclin D1)
- XBP1 (X-box binding protein 1)
- ATF6 (activating transcription factor 6)
- SIK2 (salt inducible kinase 2)
- SIK3 (SIK family kinase 3)
